Organism: Xenopus tropicalis
Source: Alliance of Genome Resources disease annotations
Evidence codes: IEA electronic annotation

Associated genes (1):
- lmna (lamin A/C): implicated via orthology, IEA based on LMNA (Hsa)

Disease: lipoatrophic diabetes mellitus
A type 2 diabetes mellitus that is characterized by severe insulin resistance and lipodystrophy.
Identifier: DOID:11712
Synonyms: FAMILIAL PARTIAL LIPODYSTROPHY 2; lipoatrophic diabetes
Parent terms: is a lipodystrophy; is a type 2 diabetes mellitus
